Bronchopulmonary Aspergillosis
Homo sapiens, DisGeNET, all sources

UMLS: C2350530
Class: Disease or Syndrome

Score below 0.1, mostly text-mined (11):
- PTX3 (pentraxin 3)
- TLR4 (toll like receptor 4)
- IL1A (interleukin 1 alpha)
- IL15 (interleukin 15)
- IL17A (interleukin 17A)
- MBL2 (mannose binding lectin 2)
- STAT3 (signal transducer and activator of transcription 3)
- IL23A (interleukin 23 subunit alpha)
- TLR9 (toll like receptor 9)
- NOD2 (nucleotide binding oligomerization domain containing 2)
- CLEC6A (C-type lectin domain containing 6A)
